Organism: Drosophila melanogaster
Source: FlyBase gene groups

Members (4):
- mtDNA-helicase (mitochondrial DNA helicase)
- PolG2 (DNA polymerase gamma subunit 2)
- mtSSB (mitochondrial single stranded DNA-binding protein)
- PolG1 (DNA polymerase gamma subunit 1)

Gene group: Mitochondrial dna replisome (MT-REP)
Identifier: FBgg0001975
